Organism: Caenorhabditis elegans
Source: WormEnrichr library GO Biological Process AutoRIF
Set type: genes linked to the term through PubMed papers that mention both

Genes (19):
- cebp-1 (CCAAT/enhancer-binding protein homolog 1)
- ced-10 (Ras-related protein ced-10)
- ced-6 (Cell death protein 6)
- ced-7 (ABC transporter ced-7;ABC transporter domain-containing protein)
- dlk-1 (Mitogen-activated protein kinase kinase kinase dlk-1)
- ina-1 (Integrin alpha ina-1)
- let-502 (Rho-associated protein kinase let-502)
- lin-12 (lin-12/Notch intracellular domain)
- max-2 (Serine/threonine-protein kinase max-2;non-specific serine/threonine protein kinase)
- mec-7 (Tubulin beta-1 chain)
- nrf-5 (Nose resistant to fluoxetine protein 5)
- psr-1 (Bifunctional arginine demethylase and lysyl-hydroxylase psr-1;JmjC domain-containing protein)
- ptrn-1 (Patronin (microtubule-binding protein) homolog)
- rab-3 (Ras-related protein Rab-3)
- rhgf-1 (Guanine nucleotide exchange factor)
- sqv-1 (UDP-glucuronate decarboxylase)
- ttr-52 (Transthyretin-like protein 52)
- unc-33 (Amidohydrolase-related domain-containing protein;Protein unc-33)
- vab-8 (Kinesin-like protein vab-8)

Set: neuron projection regeneration (GO:0031102)
